# FOXD1 (forkhead box D1)

Organism: Homo sapiens
Source: ChEA3 tissue library, cervix
Content: genes co-expressed with the factor in samples of this tissue

Co-expressed genes (300):
FHOD3, CXorf49, CXorf49B, CCND2, CDH1, GNPNAT1, HAS2, ALDH1A3, GJB5, SMOC2, CALM1, GJB6, AFAP1L2, PLPPR5, PTHLH, LRRC8C, BNC1, C1orf116, INPP4B, ERVMER34-1, ITGA6, ANXA8, HOXA1, CDC50B, ZBED2,
HSD17B3, CDH3, PHYHIPL, EFNB2, F3, KDF1, KCNQ5, BLCAP, TGFA, MAL2, CST6, GJB2, RP11-402P6.12, KRT6A, IRF6, GALNT3, STEAP1B, BMS1P10, ASIC2, CNTNAP3P2, RSPO4, SH2D5, TRNP1, ZNF878, DCBLD2,
ELK3, OVOL2, NETO1, BMAL2, SERPINB7, ADGRF4, PPP1R14C, APCDD1L, PTBP3, LAMA3, COL22A1, COL17A1, BEX1, TBX18, LAMC2, CSNK2A1, KRTAP2-3, MBOAT2, QRFPR, ARB2BP, RAB38, FGF5, HMGA2, FLRT3, VSTM2L,
RPS26P4, MATN3, S100A14, STEAP1, EVA1A, IGFBPL1, PAX8, CLCA3P, ANKRD20A10P, ELAVL2, NKX1-2, ZNF732, CGB8, RPSAP52, TJP2, SERPINA5, TMEM125, OR2W3, FAM3C2P, ALCAM, ARL4C, TP63, GPAT2, ARHGAP29, RPL7AP28,
GOLT1A, GABRA5, VEGFC, RP11-423H2.1, ZNF658, ZNF518B, PPP4R4, MYO1B, CTSV, RIPPLY2, AC087762.1, CDS1, SORCS3, GSTP1, EMB, RGS20, PSPC1P2, FGFBP1, ESX1, MYH16, MRGPRX3, P2RY2, NRCAM, INSYN2B, SOX9,
CDHR1, LHX1, BEX2, CCND1, BNIP3P17, GJB3, JAG1, GCNT1, CAV2, SLFN13, CYP4F11, SH3BGRL2, CTCFL, EMP1, SERPINB5, PRR18, ACTBL2, CYGB, CAV1, EHF, C14orf39, AJAP1, ENTPD3, PCNPP3, XDH,
SLC2A9, FBXL21P, TFCP2L1, HMGA1P1, MAJIN, CPNE4, PTPN1, PPIAP9, WIF1, NPBWR1, NHLRC1, ZNF625, S100A2, BMS1P13, CGB7, STK24P1, TFPI2, EPCAM, ZNF415, GINS1, AD000091.3, SPCS3, ZNF256, HTR1B, NKX2-4,
ZNF525, GPR87, THBS1, PRNP, ITGB6, HSPE1P3, LHX6, BMS1P15, CYP2J2, ABTB3, HCG4, MRPL30P1, TMEM171, TMEM265, RP11-478C6.6, EDARADD, WNT7A, RNASE7, CYP24A1, GPR180, GYG1P1, GALNT14, NET1, BCRP4, UBE2D2,
ZDHHC20, MDFI, KRT19P1, YWHAZ, NGFR, PSMC1P9, NALCN, SLITRK6, AC006116.27, RIPK4, ANKEF1, RAB27B, C18orf54, GCK, GRIP1, ANO1, SERPINB2, KLF7, TSPAN1, CAMK2N1, FST, MOB3B, HTR7, ITCH, HNRNPA1P8,
ETS1, OSTF1P1, RP11-83M16.3, ACTG1P11, ACTG1P2, SRC, HOXA4, TACSTD2, PFN2, FDX1P1, FLRT2, ARL2BP, CTC-454I21.3, PCDHAC1, RBM46, IGF2BP2, UAP1, PALM2AKAP2, IGKV1OR-2, GPR19, CRYBG1, MTSS1, FAM3C, HNRNPA1P33, PTPN20,
SOX15, GS1-44D20.1, AL590763.16, SGMS2, MAP3K9, GYG1P3, RP11-1070B7.2, B3GNT5, PLXNA2, ZNF354C, MAGEE1, FKBP1A, THSD1, PNLIPRP3, CDC42, RMI1, PGAP4, LL0XNC01-221F2.2, TNFRSF6B, RBM11, XIRP2, PTPRZ1, MAOA, SMURF2, RP11-420K14.3,
TUBAL3, HMGN2P31, KHSRPP1, HNRNPA1P26, BNIP3P4, ZNF658B, DUX4L34, ISM2, SDR42E1, LPAR3, ARSI, WNT9A, ANXA2, GPR176, BICD2, EPHB2, MCC, HMGB1, CLDN7, FERMT1, DLL1, CYCSP39, ANXA8L1, EFNB1, CNTNAP3B
